microRNA set: CCDC160
Species: Homo sapiens
Database: miEAA, miRTarBase mature

microRNAs (13):
- hsa-miR-190a-5p
- hsa-miR-190b-5p
- hsa-miR-3177-5p
- hsa-miR-329-3p
- hsa-miR-362-3p
- hsa-miR-3941
- hsa-miR-4712-3p
- hsa-miR-4714-5p
- hsa-miR-5186
- hsa-miR-574-5p
- hsa-miR-603
- hsa-miR-6867-5p
- hsa-miR-8485
